Set: MEIS1 human tf ARCHS4 coexpression
Species: Homo sapiens
Database: Enrichr library ARCHS4 TFs Coexp
Set type: genes whose expression correlates most with the named gene across public RNA-seq samples
Resource: http://amp.pharm.mssm.edu/archs4

Genes (299):
ABAT, ABRAXAS1, AC005488.11, AC005752.10, AC008132.13, AC012513.4, AC016712.1, AC069257.6, AC083899.1, AC092646.2, AC110926.4, AC156455.2, AL049794.1, ANGPT1, ANKS1B, AP006285.1, AP006285.2, APOOL, ARHGAP1, ASB18, ASPA, ATP1A4, ATPAF2, BCDIN3D, BEND2,
BMP5, BMPR1B, C11orf71, C1orf167, C2orf68, C2orf81, C2orf92, C3orf62, C4orf36, CA14, CASP2, CCDC159, CCDC175, CCNI2, CCT6A2P, CCT6A3P, CD34, CEP41, CEP43, CFAP97D1, CH17-472G23.2, CHST5, CIBAR1P2, CLIC2, CLK3P2,
CNEP1R1, CNTLN, COL4A5, CPEB1, CPNE8, CPT1C, CSTPP1, CTC-281F24.3, CTD-2521M24.4, CYSLTR2, DAAM1, DDX11L9, DEUP1, DHODH, DKKL1, DMAC2L, DNAJC16, DNAJC3, DNM1P46, DRC8, DYTN, EFCC1, EFHC2, EIF4EP2, ELMO1,
ENPP1, ETFBKMT, ETFRF1, F2RL2, F2RL3, FAM107A, FAM124A, FAM30B, FAM30C, FAM76A, FBXO48, FFAR4, FHIT, FKBP9P1, FO538757.2, FOXP1, FRMPD3, FXYD2, GARNL3, GCNT4, GCSAML, GFI1B, GHRL, GIPR, GP6,
GRK7, GRM1, GTF2H5, GUCY1A1, GUCY1B1, H3-3B, H4C15, HMGB1P8, HTR1F, HYAL3, IAH1, IDNK, IFIT6P, IFT38, INTS3, ISL1, IZUMO2, KCNK10, KCNK3, KLLN, KRTAP12-3, LEPROT, LIMS3, LMO1, LPIN3,
LRRC4C, LRRC74B, LRTM1, MAPRE2, MARCHF6, MARCKSL1P2, MARVELD2, MAS1, MASP1, MED12L, MEIS2, MIDEAS, MIER1, MKRN9P, MLLT10, MLLT3, MOGAT3, MORN3, MPIG6B, MPL, MRLN, MT-CYB, MTCO1P24, MTCO1P53, MTHFD2P1,
NABP1, NEUROD1, NOG, NPAS4, NPFFR1, NTNG1, NUCLEOLINP1, NUDT3, NUGGC, ONECUT3, OR7D2, PAN3, PAQR7, PAX6, PCDHA5, PCDHB1, PCMTD2, PCYT1B, PDCD6IPP2, PGBD4, PHC3, PHKG1, PKD1L2, PLD5, POU6F2,
PPIP5K2, PPT2, PPY, PPY2P, PRKN, PRR19, PRSS27, PRXL2C, PSMC1P2, PTEN, PTGES3L, PYROXD1, RAB37, RAD52, RAD54L2, RFTN2, RGPD5, RGS6, RIC3, RIN2, RP1-217P22.2, RP11-10O17.1, RP11-111F16.2, RP11-113I24.1, RP11-154D6.2,
RP11-217O12.1, RP11-229P13.2, RP11-24B13.2, RP11-307A17.2, RP11-337C18.4, RP11-346I3.2, RP11-354K4.1, RP11-358L22.2, RP11-390P2.2, RP11-420H19.3, RP11-420K14.2, RP11-420K14.3, RP11-460G11.2, RP11-461G12.2, RP11-484L7.1, RP11-51F16.9, RP11-568K15.1, RP11-617J18.1, RP11-628J14.1, RP11-694O4.1, RP11-778D9.4, RP11-805L22.2, RP11-85G20.1, RP4-635E18.9, RP4-641G12.4,
RPL3P2, RPL7P33, SAMD5, SCAND2P, SCG5, SDCCAG8, SDK1, SLC25A34, SLC25A45, SLC30A2, SLC30A8, SLC48A1, SLC60A2P1, SLITRK2, SLITRK5, SNRPEP2, SPATA17, SPATA46, SPATA6L, SSBP2, SSTR1, ST8SIA6, STMP1, STPG1, SUGT1P3,
SYTL4, TAS2R12P, TBXA2R, TENT5A, TMED4, TMEM213, TMEM220, TMEM91, TPTE2P2, TRMT10B, TRO, TSC22D1, TSPYL1, TTLL3, TTPAL, TVP23C, TXLNA, U2AF1L4, UBE2W, ULK4P1, ULK4P3, VPS33B, WASF2, WHAMMP2, WHAMMP3,
Z97634.3, ZBTB20, ZBTB43, ZBTB8A, ZBTB8B, ZCWPW2, ZNF2, ZNF211, ZNF284, ZNF285, ZNF333, ZNF414, ZNF426, ZNF429, ZNF521, ZNF527, ZNF568, ZNF662, ZNF688, ZNF70, ZNF776, ZNF829, ZNF835, ZNF99
